ZNF568 (zinc finger protein 568)
Homo sapiens, DoRothEA, low-confidence levels D and E

Confidence scale: A (highest, curated) to E (lowest, predicted from motifs or co-expression)

Confidence E, negative mode of regulation (174):
CPLANE1, CFAP36, SUPT20H, ZNF570, NSD3, EPC1, ZNF354C, ZC3H14, ZNF140, FZD3, SOCS5, ZNF260, ZNF527, POLK, PIBF1, GPRASP3, RUFY2, ZNF134, CCP110, GPATCH1, RBSN, PSIP1, SPOP, TSLIG2, UPF2,
BBS4, PCMTD1, ZNF610, ZNF420, ZNF234, ZNF549, CDADC1, TOGARAM1, ZNF548, ARMCX1, POC1B, ZNF470, RNF146, ZNF875, ZNF397, SAMTOR, ZNF471, ZNF197, ZNF383, LRRK2, PCNP, IFT56, ZNF543, CASD1, ELP2,
TLK1, CTDSPL2, ZNF445, ZZZ3, ADPRM, TAF1, ARID4B, KAT7, BBX, CENPC, ZNF347, PABPC5, TTF1, ZNF766, CEP44, ZNF322, ZNF280D, ZFP28, ZNF677, KANSL1L, ZNF569, PURB, POLR2M, TMOD2, LATS1,
LCA5, DTWD1, RNF38, ZNF510, ZNF429, ZNF14, ZNF585A, PHF3, KIAA0753, SMAD5, TRIM23, ZNF790, ZNF250, ZNF329, ZBTB41, GPALPP1, KIF27, ZDHHC17, HELQ, MBD5, NKAP, MPHOSPH8, KBTBD3, TERF1, CWF19L2,
ZNF227, ZNF136, AEBP2, CHIC1, ZNF496, LRCH3, SPOPL, SPIN1, PCM1, RNF180, SMAD4, ZNF418, ZMYM5, CCNI, ZNF583, ZNF25, ZNF426, FBXL4, EFCAB7, ZNF461, IFT74, ZNF566, ZFP30, HACE1, ZNF571,
TTC33, KIF3A, GABPA, ZNF17, ZNF382, FXR1, TRMT10B, ZNF582, BMPR1A, PHIP, THAP5, ATF2, METTL16, CEP112, ZNF737, ZFP37, ZNF555, ZNF836, EVC2, SETD2, CCDC66, ZNF484, TM2D3, MARF1, ZCCHC7,
DPY19L4, ZNF585B, GNPDA2, WDR48, SP4, ZNF229, ZFP82, ZNF529, RSF1, TTBK2, ICE2, CREBRF, HECTD2, CRBN, ZNF626, ZNF829, ESCO1, ELF2, ZNF615, ABI2, ZFP90, ZNF614, EIF4ENIF1, ZNF793
